ezh2
Homo sapiens, Harmonizome dataset GeneRIF Biological Term Annotations

enhancer of zeste 2 polycomb repressive complex 2 subunit. This gene encodes a member of the Polycomb-group (PcG) family. PcG family members form multimeric protein complexes, which are involved in maintaining the transcriptional repressive state of genes over successive cell generations. This protein associates with the embryonic ectoderm development protein, the VAV1 oncoprotein, and the X-linked nuclear protein. This protein may play a role in the hematopoietic and central nervous systems. Multiple alternatively splcied transcript variants encoding distinct isoforms have been identified for this gene. [provided by RefSeq, Feb 2011] (NCBI Entrez Gene Database, 2146)

Set type: biological term
Association: gene-biological term associations from literature-supported statements describing functions of genes
Measurement: association by literature curation

Genes (140):
- MIR26A1 (microRNA 26a-1)
- POU3F3 (POU class 3 homeobox 3)
- ASXL1 (ASXL transcriptional regulator 1)
- BMI1 (BMI1 proto-oncogene, polycomb ring finger)
- PIP5K1C (phosphatidylinositol-4-phosphate 5-kinase type 1 gamma)
- DAB2IP (DAB2 interacting protein)
- VDR (vitamin D receptor)
- TP73 (tumor protein p73)
- MUC6 (mucin 6, oligomeric mucus/gel-forming (gene/pseudogene))
- NOTCH1 (notch receptor 1)
- E2F6 (E2F transcription factor 6)
- PIK3CA (phosphatidylinositol-4,5-bisphosphate 3-kinase catalytic subunit alpha)
- TP53 (tumor protein p53)
- PTEN (phosphatase and tensin homolog)
- SAPCD2 (suppressor APC domain containing 2)
- MTDH (metadherin)
- LCN2 (lipocalin 2)
- ITGA2 (integrin subunit alpha 2)
- CDK1 (cyclin dependent kinase 1)
- NFE2L2 (NFE2 like bZIP transcription factor 2)
- CASP3 (caspase 3)
- ATAD2 (ATPase family AAA domain containing 2)
- MSMB (microseminoprotein beta)
- RING1 (ring finger protein 1)
- SMURF2 (SMAD specific E3 ubiquitin protein ligase 2)
- CDKN1C (cyclin dependent kinase inhibitor 1C)
- RUNX3 (RUNX family transcription factor 3)
- AXL (AXL receptor tyrosine kinase)
- KDM6A (lysine demethylase 6A)
- MIR101-2 (microRNA 101-2)
- STAT5A (signal transducer and activator of transcription 5A)
- GSK3B (glycogen synthase kinase 3 beta)
- CLU (clusterin)
- RUNX2 (RUNX family transcription factor 2)
- NFKB1 (nuclear factor kappa B subunit 1)
- HDAC4 (histone deacetylase 4)
- HDAC3 (histone deacetylase 3)
- APAF1 (apoptotic peptidase activating factor 1)
- STAT3 (signal transducer and activator of transcription 3)
- DNMT1 (DNA methyltransferase 1)
- CDKN2A (cyclin dependent kinase inhibitor 2A)
- CTNNB1 (catenin beta 1)
- PXN (paxillin)
- CDKN1A (cyclin dependent kinase inhibitor 1A)
- H2BC21 (H2B clustered histone 21)
- CXXC4 (CXXC finger protein 4)
- MIR144 (microRNA 144)
- MIR138-2 (microRNA 138-2)
- H3-3A (H3.3 histone A)
- FLNC (filamin C)
- PPP1R8 (protein phosphatase 1 regulatory subunit 8)
- BAZ2A (bromodomain adjacent to zinc finger domain 2A)
- REL (REL proto-oncogene, NF-kB subunit)
- MYBL2 (MYB proto-oncogene like 2)
- MIR137 (microRNA 137)
- EZH2 (enhancer of zeste 2 polycomb repressive complex 2 subunit)
- FOXO1 (forkhead box O1)
- AURKB (aurora kinase B)
- H19 (H19 imprinted maternally expressed transcript)
- GAGE2C (G antigen 2C)
- NKX3-1 (NK3 homeobox 1)
- RAF1 (Raf-1 proto-oncogene, serine/threonine kinase)
- ETS1 (ETS proto-oncogene 1, transcription factor)
- CUL1 (cullin 1)
- AR (androgen receptor)
- MYC (MYC proto-oncogene, bHLH transcription factor)
- GAGE2A (G antigen 2A)
- NSD1 (nuclear receptor binding SET domain protein 1)
- SIRT1 (sirtuin 1)
- TET2 (tet methylcytosine dioxygenase 2)
- BRCA1 (BRCA1 DNA repair associated)
- LMX1A (LIM homeobox transcription factor 1 alpha)
- MST1 (macrophage stimulating 1)
- ID1 (inhibitor of DNA binding 1)
- NGFR (nerve growth factor receptor)
- HDAC1 (histone deacetylase 1)
- BTRC (beta-transducin repeat containing E3 ubiquitin protein ligase)
- KRAS (KRas proto-oncogene, GTPase)
- SLC22A1 (solute carrier family 22 member 1)
- PAX3 (paired box 3)
- MIR138-1 (microRNA 138-1)
- IDH2 (isocitrate dehydrogenase (NADP(+)) 2)
- CDYL (chromodomain Y like)
- MIR128-1 (microRNA 128-1)
- MIR101-1 (microRNA 101-1)
- PAX8 (paired box 8)
- MIR214 (microRNA 214)
- ABCB1 (ATP binding cassette subfamily B member 1)
- MLH1 (mutL homolog 1)
- TET1 (tet methylcytosine dioxygenase 1)
- CDK2 (cyclin dependent kinase 2)
- PTK2 (protein tyrosine kinase 2)
- SNAI1 (snail family transcriptional repressor 1)
- MITF (melanocyte inducing transcription factor)
- MDM2 (MDM2 proto-oncogene)
- HDAC2 (histone deacetylase 2)
- MIRLET7A1 (microRNA let-7a-1)
- RNF2 (ring finger protein 2)
- DNMT3A (DNA methyltransferase 3 alpha)
- PRB2 (proline rich protein BstNI subfamily 2)
- EED (embryonic ectoderm development)
- MUC1 (mucin 1, cell surface associated)
- PHB2 (prohibitin 2)
- ARRB1 (arrestin beta 1)
- MIR31 (microRNA 31)
- SUV39H1 (SUV39H1 histone lysine methyltransferase)
- FBXO32 (F-box protein 32)
- RAP1GAP (RAP1 GTPase activating protein)
- ITGA6 (integrin subunit alpha 6)
- JAK2 (Janus kinase 2)
- SP1 (Sp1 transcription factor)
- BCL2 (BCL2 apoptosis regulator)
- BCL2L11 (BCL2 like 11)
- IDH1 (isocitrate dehydrogenase (NADP(+)) 1)
- E2F1 (E2F transcription factor 1)
- PEBP1 (phosphatidylethanolamine binding protein 1)
- TIMP3 (TIMP metallopeptidase inhibitor 3)
- ALDH1A1 (aldehyde dehydrogenase 1 family member A1)
- EWSR1 (EWS RNA binding protein 1)
- RB1 (RB transcriptional corepressor 1)
- MIR124-1 (microRNA 124-1)
- RORA (RAR related orphan receptor A)
- TMPOP2 (thymopoietin pseudogene 2)
- SUZ12 (SUZ12 polycomb repressive complex 2 subunit)
- CDH1 (cadherin 1)
- CASZ1 (castor zinc finger 1)
- MKI67 (marker of proliferation Ki-67)
- AURKA (aurora kinase A)
- STAT6 (signal transducer and activator of transcription 6)
- MIR29A (microRNA 29a)
- CCND1 (cyclin D1)
- SAFB (scaffold attachment factor B)
- SMYD3 (SET and MYND domain containing 3)
- SATB1 (SATB homeobox 1)
- PHF1 (PHD finger protein 1)
- FEZF2 (FEZ family zinc finger 2)
- PHF19 (PHD finger protein 19)
- AKT1 (AKT serine/threonine kinase 1)
- STAT2 (signal transducer and activator of transcription 2)
- BRAF (B-Raf proto-oncogene, serine/threonine kinase)
